# Prostatic Neoplasms

Organism: Homo sapiens
Source: Enrichr library DisGeNET
Set type: genes associated with a disease
Resource: https://www.disgenet.org

Genes (1553):
NAGLU, PTPN1, CRISP2, SLC38A2, SPZ1, LGALS3, GSTO1, MSC, IL11RA, PDZD2, CCR5, CHGA, CYP3A43, STMN1, TNFRSF10C, PLA2G1B, PDE4D, YY1, TCEAL7, PLA2G10, KLK5, UCP3, HINFP, HBA1, MST1R,
GATA3, HMGB1, PAM16, STEAP2, SERPINC1, DCDC2, MMP26, ASZ1, LMLN, MMP14, COL5A1, GHS, SELENOP, GPX3, CALM2, ZNF160, BTK, NAT1, ANKRD30A, CDK1, ZNFX1, IFNG, HSPB1, PAQR4, HMGN5,
ANXA1, NPY1R, GRPR, HBP1, DLX4, BCL2L1, GLCE, PDS5A, RHOA, KCNMA1, RHOB, MIR888, HSPD1, GRB7, HDAC6, LPAR2, EMP3, PTEN, AHCYL2, CDK5R1, PRKD1, CREG1, MBD2, PPP2CB, DLEC1,
CDC37, CNR2, HDAC9, CELF2, RGS17, MIR146B, EP300, FN1, CASZ1, MIR375, FOS, EZH2, SSBP2, CYP2C18, RNASEL, HOXC8, B3GAT1, HGF, HNRNPA2B1, TSGA10, IGF1, SOX5, MAGEA3, WAC, TPM3,
SERPINB5, PCAT1, RLN1, SLC45A3, HOXB13, SETD2, PDIA3, TGFB2, ITGB4, CST3, SULT2A1, HPX, NRG4, MBL2, ACHE, CBR1, KRT8, NFIC, MIF, FASN, TSPY10, IVNS1ABP, CDKN1A, IGFBP3, MME,
B2M, MYOM2, KMT2A, PSAP, ITGA5, MAGEA11, E2F1, SOX9, ZFP36, SRCAP, BMP2, IL2RA, RARA, NTF3, DNMT3B, KLK4, CPNE3, PPP3CC, SOD1, ING4, IL1RN, KLKP1, CALR, MUC2, ITSN1,
CYP3A4, CNR1, PCGEM1, DCAF6, EMP1, HSP90B1, ALOXE3, KLK10, BAZ1B, ZEB1, IL24, TMSB15A, PROK1, ALKBH3, MIR224, HRK, PRPF8, CYP24A1, TLE3, LEPR, BAX, PIK3CB, CD59, PAK1, CCN1,
DNAJC10, MXI1, SPATA19, COL15A1, GCNT1, PKD3, RIPK1, LCN2, BCAR1, PHB1, BAG1, AKAP13, CSF2, EFEMP2, SF3B1, CEBPB, CADM4, ALOX15B, LAMB1, SLC2A1, SUPT20H, PPFIBP2, CTBP1, FGF7, KLF6,
HDAC2, HAGH, TLR3, SENP7, BSG, MUTYH, TTC9C, TRPM4, RPRD2, WNK1, NR2C1, CDCP1, RBL1, GLI3, TP73, KLF5, STARD3, AKR1C1, UNC13D, MAP3K7, EPB41L3, FGF8, CCR1, CYLD, ADAMTS15,
MIR17, PA2G4, FOXM1, NPPC, F2RL1, SEC62, SKP2, SET, KDM5B, TUBB3, TBX3, LGALS1, MBD1, HOXB9, GRN, EIF3H, REC8, NEAT1, GSK3B, SYNJ2, FOXA1, RALBP1, STAT5A, CRTC1, SOX2,
INPP4B, GGT2P, CHD1, GNAS, PSMC3IP, HPGDS, ROCK1, TRIM36, NR1I2, EIF2AK2, CFLAR, HERPUD1, RPL12, NPPA, NFKB1, GADD45A, RECQL4, HSPG2, PDZK1, ZMYM3, FDFT1, KDM6B, PDHA1, CDKN2A, SLC1A5,
SIL1, TACSTD2, TGFBR2, SMYD3, CDC27, ACRBP, DNMT3A, HBG1, XIAP, EPHX1, GRHPR, IGFBP7, MT3, ETV5, PLK1, MIR182, MSR1, ALDH1A2, NR1H3, MIR21, THYN1, LPAR3, CDK12, RLIM, VIP,
MET, TNFRSF10D, TRAM1, SSTR4, DCXR, SENP6, STAB2, SRD5A2, TNFRSF21, DGCR8, TBPL1, IDH1, DCD, NF2, SREBF1, KDELR1, WNT10B, CCL5, SCGB3A1, TSPAN13, CADM1, SP1, XPO1, MIR34A, RGS2,
TGFBI, RARB, BIRC3, GLO1, CREM, TGFB1I1, TERC, BRCA1, GRK2, PLAU, ANXA2, GALNT3, SPARC, FGF13, MIR16-1, FUT4, TERT, CDC6, MC2R, ITSN2, CEACAM1, MAVS, ERG, MZF1, ICAM1,
AHR, LONP1, EZR, MTAP, GLIPR1, VPS52, PGF, SYT1, MBP, ZIC2, JAG1, TIPARP, ELK4, SHQ1, H3-4, PTPN12, CYP2B6, IRAK4, TNK2, PRSS1, BRIP1, CCR9, MMP13, ITGAV, MCAM,
MDM2, SLC36A1, LZTS2, PPFIA2, TAP1, ERP44, GSTK1, IGF2R, SESN3, NTRK1, MMP7, AURKA, ETV4, CTLA4, KIF22, TGFA, RASSF1, KLK14, MSH2, MUC4, TRIB2, NTF4, IL6, SOX7, PI16,
ZFHX3, PPL, TFAP2A, GSK3A, CYP27B1, SLIT2, TNFSF11, MAGEA4, SPATA18, MTDH, ELAC2, ACOX3, DPYD, CKS1BP7, TAC1, IFI16, CD164, LMTK2, RB1, EPO, ANXA2R, YY1AP1, GPX1, DAB2, TYMP,
KLK15, CBL, PRKCD, IL27, MAPK1, GNG5, BAD, TXNDC5, CSF1R, SH2B1, BCL2, NRAS, USP7, ROBO1, SCRIB, RUVBL2, SARDH, NUDC, PMS2, FOXP1, CYP17A1, FOXO3, FHL2, LATS2, SRD5A3,
ASH1L, NAB2, HLA-DRB1, PPP2R2C, CAV1, PMEPA1, TREX2, CYP3A5, ALDH1L1, EWSR1, CLDN3, JAK2, ANXA3, SLC26A4, PPP3CA, SELENOS, CTNNB1, CDK6, CDK5, GSTCD, BTG2, WDR19, PMS1, TYMS, TOP2A,
ACAT1, AKT3, PTPN6, EEF1A1, TLR6, VKORC1, GLI1, SLC31A1, CDH11, IL6ST, CYSLTR1, CCND3, COPE, PTRH2, PRRX1, CYP7B1, BNIP3, FOXP3, AGR2, AKT2, GFI1, SLC4A2, SERPINE2, CASP9, SIAH2,
RPL10, RUNX1, TNFAIP3, DCC, MGAT5, HPSE, CD74, FABP5, AIFM1, FKBP5, CRP, MAL, GJB2, PLB1, DHCR24, INTS3, LAMP2, E2F3, CXCL12, PTH, EPHB2, YAP1, KMT2C, WWOX, CHD6,
LILRB1, MAPK8, NDUFA13, GADD45B, CHUK, FAF2, CNN3, KLK3, BIRC5, U2AF1, BRAF, GPD2, PITX3, HNRNPH1, HHIP, PECAM1, NOS3, NFKB2, TMSB4X, GOLM1, PAK2, ERCC2, ZBTB16, HPN, CDH3,
CTAG1B, APOD, FOXA3, OR51E2, NGF, CD9, NDST4, ANXA7, OBP2A, TRPM2, EGF, ERBB4, SOD2, OLFM1, PODXL, HDAC1, HSP90AB1, ADAMTS5, TBC1D3B, DIABLO, ARID2, NCOA2, IKBKB, PRKACB, GNRHR2,
ATP7B, CDH12, TGFB1, PIN1, MUC1, EPHX3, PWAR1, LOX, HNF1B, ZNF292, TPBG, MECP2, HLA-A, AREG, IGFBP2, SUV39H1, ITGB3, IGHG3, UMPS, ARL6IP1, HNRNPA1, CALCA, PIPOX, S100P, HMMR,
CKS2, IL13RA2, REPS2, LCE2B, CLPTM1L, NUPR1, KAT6A, ATR, MYC, DUSP3, BAZ2A, ETS1, NOX3, ENTPD5, TBC1D2, SSTR3, CDKN1B, NIPA2, LIFR, TP53BP1, STARD10, RXRA, SFRP4, CREB3, TRPS1,
MMRN1, PRKCZ, TLR10, INS, ADIPOR2, ARID1A, ESR1, PCDH8, NDRG1, DPT, TXNIP, GGTLC5P, RING1, MBTPS1, IFNA13, SHC1, STAT5B, M6PR, RUVBL1, AZGP1, IL18, ABCG5, HIF1A, CDH2, ANO7,
MMP12, TJP3, PALB2, RFK, GGTLC3, GHRL, HBG2, AZIN1, SSX2, MEN1, FST, SMAD3, ASCL1, DIAPH3, NAALADL2, IL4, VEGFD, ADAM28, F3, SCD, CD40, PKN1, CASP7, AKR1C3, CXCL8,
NBN, PRKCE, EIF4EBP1, RHOC, UCK2, MORN4, ITGAM, PITX1, HRAS, SPP1, VAV3, TMEFF2, ERF, CD68, H4C8, PIK3R2, SURF4, TRIM68, ODC1, MGA, TNFAIP8, ARHGEF5, ABCG2, SERPINB10, PKP3,
PCOTH, LSM1, PAWR, TIMP4, AGAP2, DVL1, OSM, OGG1, PSMA7, HSD3B2, CYP2A6, RAP2A, PPP5C, BIN1, TNFRSF11B, SMAD2, SLC5A5, CHI3L1, MUC5AC, PCNA, ARNT, PRG2, IGFBP4, MIR940, PTGER4,
RPS27A, ERGIC2, SETDB1, ELOC, TLR9, NPR3, PLG, GOLGA4, P4HB, ASAP1, CFTR, IRS1, PAICS, GDF15, ABCC1, TNFRSF10A, AKT1, SMAD7, FOXO1, PIGP, TEK, KHDRBS1, GGTLC4P, EIF3A, DAXX,
PAX2, MYO6, DSPP, CD82, POU4F1, VDR, MAPKAPK2, TSPO, SLC15A3, CREB1, GUCD1, TBC1D3, RPS6KA3, CDC25B, QARS, VEGFC, PRSS3, HMOX1, PTHLH, IGFBP5, PTMA, STEAP1, NCAPD3, CDK2, CYP1A1,
CYP19A1, GORASP1, BDNF, STK26, SATB1, RFX6, WFDC1, MAK, F2RL3, NOG, CDK2AP2, GREB1, KRT7, GLB1, SULT1E1, CACNA1H, FTH1, FOXC1, ALOX5, EBAG9, CAMKK2, EPCAM, SOCS2, TRPV6, HIPK3,
ERBB3, ZFAND5, PGR, SIRT3, MT2A, GSTM3, DCX, PTGS2, AAAS, ALOX12, KLK2, GSTT1, CXCL11, GPR158, CBX1, P4HA1, TWIST1, PARD3, TCN2, GHSR, RAF1, PPP2R2A, TMOD1, LDAH, CALM3,
NCOA4, PRSS55, CRYL1, SERPINA1, GHRHR, NIPAL3, CHKA, GHRH, F2R, IL17RD, CXCL14, GGT1, PBX1, CYP11A1, USP28, DEGS1, ADAM17, SDF2L1, CHD3, PENK, PTPRC, KEAP1, TIRAP, TNFSF10, SCARA3,
NAAA, ENO1, DNMT1, LEP, BGLAP, CYP4F3, NANOG, RGMB, DKK3, FBXO44, PRSS2, TOM1L1, MTA1, PIK3R1, KDM4A, FGFR2, CHIT1, FHIT, NKX3-1, EPAS1, SMARCA4, FOXP4, FGFR1, BCL2A1, HES1,
CUZD1, WNT5A, ELL, STAT6, CLDN9, GRK3, TSPY3, CRYAB, MMP1, SHH, BRD4, SQLE, BMX, HTATIP2, ALOX15, TP63, ALDH1A1, SMARCC1, CSF1, MAP2K5, CHEK2, PSCA, SPINT1, VIPR1, ITGA7,
MST1, SULT2B1, CGA, RPS19, TPD52L1, MYH14, CYP1B1, RXRB, SCN9A, SPEN, DDX5, HSD3B1, ADCYAP1, ERCC1, TIMP1, CTSD, VCAN, ADIPOQ, CREB3L4, S100A9, CAPNS1, OTUD4, CTNND2, DDIT4, APOE,
PTGDS, INTS4, MAPK8IP1, HSD17B3, MRE11, KMT2D, LRP2, FGG, SPDEF, IL2, JADE2, GC, AMBP, KCNH2, CTNND1, PPARA, EHHADH, CCNB1, CAMP, CRHR2, PLEK2, PEBP1, STAT3, ADCYAP1R1, CDC25C,
GSTM1, NOX1, BRCA2, NPEPPS, RASGRP3, DNAJC3, PON1, TIMP3, PRSS8, ALCAM, SPON2, LAMA5, CD14, ADI1, DDR1, LPXN, SRD5A1, GAPDH, ELF3, ADAM9, CEBPD, WDR77, PIM2, CSNK2A1, DNASE1L2,
SLCO1B3, IGFBP1, VIM, IFNB1, TNF, NUDT1, WASF3, FGF9, HBEGF, AOX1, HSD17B1, SGTA, TNFRSF25, MYCL, CTBP2, APEX1, CCHCR1, SRF, FLT4, NOTCH1, BMP7, AKIP1, ACSL3, MAP3K14, JAZF1,
MAOA, SDC1, CHST14, BNIP3L, GPR68, BMI1, EHF, RAB4B, ETV3, KNG1, MAD1L1, TGFBR3, TXN, ROS1, GHR, IRX5, RASSF2, NFE2L2, TSPAN8, TMPRSS6, EGFR, EDN1, PXN, CALCR, NR4A1,
ADAM10, CALM1, DPM3, RECK, SCHLAP1, MIR145, PURA, SERINC3, TMBIM6, PTK2, SPINK5, PIK3CG, PRNP, HSP90AA1, HSPB3, SPOP, MUC6, MTHFR, SMARCA1, IGF2, DRG1, SHBG, CHAF1A, FGFR4, ABCB1,
BRPF1, JUP, PDZK1IP1, ADRB2, LPL, THY1, IL6R, WIF1, MIR106B, TPD52, ITGA2, UCP2, ELL2, CNOT3, FER, PELP1, MED15, ABR, PARP1, BMPR1B, TAF1L, NQO1, INTS6P1, CAV2, SLC12A9,
ATN1, GNRHR, PGRMC1, FOLH1B, HMGN2P46, CCR6, BCAS1, NES, EGR1, GNMT, PDGFD, NCOA1, IGF1R, CD44, KDR, TRPM8, GADD45GIP1, SOST, RNF14, TBC1D3C, TBC1D9, PTCH1, LINC01194, FBLN5, ISG20,
TPP1, ELK1, HYAL1, ZNF185, TBL1XR1, STAT1, STEAP4, BMPR2, SLC2A12, NANOGP8, PLAUR, DAG1, PRL, MYBBP1A, AQP3, PCA3, CTSK, RPN2, SLC12A2, FGFR3, MYH11, FGF10, PNP, ZAP70, CAD,
CRISP3, TBXAS1, DAB2IP, SLC7A1, CREB5, CLIC4, PITX2, A2M, UHRF1, WFDC2, NPY, IBSP, MTOR, RPS6KB1, TP53, NGFR, HSPB2, IL17RC, PCAT29, PTK6, CLDN7, SERPINE1, SIRT6, SERPINF1, CDC25A,
SREBF2, WNT11, RAD23B, APPBP2, IL10, TET2, PLA2R1, TYK2, CST1, TCP1, CUL3, ITGB1, MKI67, DKK1, IL3, PLA2G2A, ESR2, PTPRK, NCOR2, RHEB, B4GALT4, SNAI2, RCHY1, COL5A3, MEIS1,
JAK1, SPRY4, TAGLN, SLC52A2, NAT2, TMPRSS2, MLH1, BTRC, ARG2, PRKACA, HSPA1A, PDP1, DHDH, ATF3, EDNRA, ACVR2A, HIVEP1, TIAM1, XAF1, CX3CL1, HIP1, PTOV1, FLT1, CST6, RNF130,
RASD1, SH3GLB2, WNT3A, PPT1, FAS, CASR, SMOX, OR51E1, TOP1, SPOCK1, MGMT, PRKDC, CDK16, FUT5, LDHB, CTSB, SMAD4, NT5E, CASP8, USO1, ACLY, SMARCAD1, CSMD1, ACSM3, CCL2,
ILK, ARID4A, TBC1D3G, DEFB1, OXER1, MAPK3, OSR1, SERPINA13P, ROBO2, LHB, PTN, NUCB2, ADAM15, JUND, ZBTB7A, TNFAIP6, AGER, COMT, MED12, RND3, PML, HAO1, THBS1, FXYD3, SH3GLB1,
ACSL4, LZTS1, TLR5, HNRNPK, COL11A2, TEAD1, KDM5D, PGAM2, PRDX2, SMARCA2, RAD51, AMD1, CCNA1, NTS, RUNX2, ETV1, TBXA2R, RAD9A, STX4, IFNA1, RRAS, HAS3, FOXA2, RIMS2, ID2,
INSR, EPHB4, FOLH1, ARRB2, PDGFRA, RELA, SOX4, MSMB, KLF15, ESRRA, TLR4, TLR8, ADM, ABCC4, RBSN, PAX6, APC, SIM2, TRIM29, RBL2, PIK3CA, ANTXR2, CXCR6, KCNRG, PPARG,
NDST2, EDNRB, TMF1, PSAT1, RASL11A, GNA12, TXNRD2, FLNA, RNASE4, NPBWR1, SERPINA3, ERVW-1, CYP2E1, MMP9, PRKCA, SSTR1, STS, ANG, SSR2, CAPN1, BMP4, NRP2, INSIG1, SENP1, IL16,
AMACR, CKS1B, ZFP36L2, EI24, UXT, SIRT1, CREBBP, TRPV2, NAIP, CTSH, CHEK1, MSH3, NRP1, EPHA2, MAP3K1, TOPORS, GSTA1, CSRP1, WNT4, MRC1, AMH, EHBP1, PWAR4, ZBED1, ERCC5,
DEFB104A, PTK2B, CXCL16, ID1, TMPRSS13, MAGEA1, NCOA7, ITM2B, MEIS2, ACP3, NFATC3, RELB, PRSS41, ERP29, CXCR3, LIMK1, BAP1, TSPY1, NPM1, TDRD1, PYHIN1, XRCC1, HEY1, KDM1A, MATN4,
TPT1, CLPTM1, VEGFA, RPL11, EPOR, ENG, SLC7A5, CIZ1, SMAD1, CD55, GRP, DYNLL1, RASA1, IGSF5, ADAMTS1, MCM7, CHD7, SRC, PROS1, PLAG1, YWHAZ, PKP1, CIB1, RNF31, CSK,
ATAD3A, ACE, CLU, PDX1, SAMD9, ITPR1, GART, ZBTB20, HOXC@, SSTR2, BMP6, ADRA1A, GSTP1, SEC14L2, RAC1, POLK, JUN, ADAMTS8, SLC22A3, SOCS3, NTSR1, MPO, ALAD, CARM1, FASLG,
PYCARD, COL18A1, ALPL, TSPY4, GNRH2, FYN, TST, RNF43, CYP2C19, HOXD3, ENPP5, MIR146A, HPGD, ATAD2, CXCR4, UBIAD1, PIM1, MAPK14, ACP5, PCBP2, IL13, KRAS, FKBP4, IL17D, CX3CR1,
FBLN1, NR0B2, RLN2, DCN, RAG1, GNA13, H2BC8, ANXA4, KRT14, WNT1, ZHX2, ASAH1, NCOA3, UGT2B15, TIMP2, SP5, ADIPOR1, ACAT2, SULT1A1, NAGK, CCND2, TES, SPRY2, USP2, EAF2,
PHLPP1, KLK11, NR3C1, KDM6A, EPS8L3, SPINK1, IGSF8, DLC1, ST14, PCDH11Y, NEDD4, CRTC2, TCF7L2, POU5F1, CD177, CYP11B2, LRP1B, CCL16, AR, TMEM245, ID3, AKAP12, NCOR1, PEG3, TYRP1,
TLR1, CTCF, DPP4, SLC39A1, ADAMTS9, ERBB2, LPAR1, CDH1, PDGFRB, ATM, ABO, PTGER2, GDE1, PIK3CD, CXCL10, TNFRSF11A, PATJ, DDC, HSPA5, CDH13, REG4, DHX30, FSD1L, CCND1, ESRRB,
PHGDH, MICAL2, SUMO1, FSD1, MIR492, SNORD50A, TRDMT1, ABCE1, LAMB2, RCBTB2, EGR3, UGT2B17, CRK, SLC30A4, LAMC1, ESPL1, SFN, HPSE2, FGF2, CXCL5, RPL19, IGFBP6, GJA1, MMP2, TRAF1,
GLI2, PAK6, APPL2
